Organism: Homo sapiens
Source: MSigDB 2026.2.Hs, GO biological process

Members (26):
- SPACA4 (sperm acrosome associated 4)
- ADAM18 (ADAM metallopeptidase domain 18)
- ZP3 (zona pellucida glycoprotein 3)
- FETUB (fetuin B)
- ZP2 (zona pellucida glycoprotein 2)
- IZUMO1 (izumo sperm-oocyte fusion 1)
- FER1L5 (fer-1 like family member 5)
- PCSK4 (proprotein convertase subtilisin/kexin type 4)
- ZAN (zonadhesin)
- VDAC2 (voltage dependent anion channel 2)
- ASTL (astacin like metalloendopeptidase)
- PAEP (progestagen associated endometrial protein)
- SPA17 (sperm autoantigenic protein 17)
- SPAM1 (sperm adhesion molecule 1)
- ZPBP2 (zona pellucida binding protein 2)
- TEX101 (testis expressed 101)
- ADAM32 (ADAM metallopeptidase domain 32)
- PRSS55 (serine protease 55)
- ZP1 (zona pellucida glycoprotein 1)
- ZPBP (zona pellucida binding protein)
- UBAP2L (ubiquitin associated protein 2 like)
- ZP4 (zona pellucida glycoprotein 4)
- ALDOA (aldolase, fructose-bisphosphate A)
- LY6K (lymphocyte antigen 6 family member K)
- ADAM2 (ADAM metallopeptidase domain 2)
- PRSS37 (serine protease 37)

Gene list: GOBP_BINDING_OF_SPERM_TO_ZONA_PELLUCIDA
binding of sperm to zona pellucida
Exact source: GO:0007339
